single-stranded DNA-dependent ATP-dependent DNA helicase complex (GO:0017117)
Mus musculus, miEAA, GO Annotations indirect mature

microRNAs (2):
- mmu-miR-3099-3p
- mmu-miR-681
